Organism: Mus musculus
Source: miEAA, miRWalk GO mature

microRNAs (16):
mmu-let-7b-5p mmu-miR-136-5p mmu-miR-149-5p mmu-miR-15a-5p mmu-miR-17-5p mmu-miR-181a-5p mmu-miR-19b-3p mmu-miR-206-3p mmu-miR-223-3p mmu-miR-301b-3p mmu-miR-30e-5p mmu-miR-324-3p mmu-miR-340-5p mmu-miR-34c-5p mmu-miR-425-5p mmu-miR-9-5p

microRNA set: GO0016010 dystrophin associated glycoprotein complex
